# MAPK cascade

Organism: Aspergillus nidulans FGSC A4
Source: Gene Ontology annotations
Aspect: biological process
Evidence codes: IBA biological aspect of ancestor; IEA electronic annotation

An intracellular protein kinase cascade containing at least a MAP kinase (MAPK). It starts with the activation of a MAP3K, and the consecutive activation of a MPK2K and a MAPK. The cascade can also contain an additional tier: the upstream MAP4K. The kinases in each tier phosphorylate and activate the kinase in the downstream tier to transmit a signal within a cell.

Genes annotated directly: involved in, IBA (6):
ANIA_02269, ANIA_04926, bck1, pbsA, sepH, ste7

Genes annotated directly: involved in, IEA (4):
ANIA_03815, ANIA_04189, ANIA_05666, ste20

Further genes annotated to more specific terms (7):
get3 mpkB mpkC ppgA preA sakA sskB

Identifier: GO:0000165
Synonyms: MAP kinase cascade; MAP kinase kinase kinase cascade; MAPK signal transduction; MAPKKK cascade; mitogen-activated protein kinase cascade
Parent terms: is a intracellular signaling cassette
Child terms with annotated genes: p38MAPK cascade (3); stress-activated MAPK cascade (4); pheromone response MAPK cascade (5)
